AT5G04390 binding targets
Arabidopsis thaliana, Plant Cistrome DAP-seq (O'Malley et al. 2016)

Family: C2H2
Product: C2H2-type zinc finger family protein
GEO sample: GSM1925234
Assay: DAP-seq on native, methylated leaf genomic DNA
Peaks: 9238
Target rule: peak summit from 1,000 bp upstream to 200 bp downstream of the gene start

Genes with a peak near their start (1961):
U1.5, AT5G03360, AT3G63450, AUG5, GUS2, AT3G60700, AT5G38640, AT2G44710, AT2G05530, AT3G05230, ABCA8, AT5G52965, BCCP2, TOPP9, AT4G14096, COL4, AT3G47010, PDF1.4, KCS19, RL2, RKD4, AT3G13020, GCS1, WNK3, AT3G57970,
AT1G74280, bZIP1, YDA, SEC5A, MEE40, AT2G24320, AT2G05753, AT1G64100, AT4G34400, AT1G15320, AT2G22220, MOS11, RLP28, AT5G52070, MAPKKK9, AT1G20550, AT2G20835, DOT1, AT1G29025, GH9A3, AT2G15185, AT5G43640, AT1G66810, MLO7, AT5G09820,
AT5G26100, AT3G03330, AT3G28956, MEF20, AT5G57720, PAP29, ELF5, AT1G67540, AGT2, BBX10, AT3G60670, AT1G29420, ROP1, AT1G15180, CUTA, AT2G02900, STT3B, IMD3, AT1G04390, MIR862, AT5G61750, FRS3, AT2G42780, AT1G33760, AT3G24600,
AT1G71070, ORC1B, AT3G45030, GDU3, EIF3G1, AT1G61000, AT1G53541, DML1, AT3G63040, AT3G14260, TTN9, GONST3, CTF2A, AT5G56530, TCP20, PHS1, AT1G05790, AT1G56345, AT1G32360, AT3G04980, AT3G57470, MEMB11, AT3G62590, BRI1, CRF11,
TET14, AT1G73900, RFC1, AT3G49601, AT3G26670, SGP1, AT3G50350, AT4G22214, AT4G22290, AT2G04039, MYB48, AT2G27340, AT3G21660, AT4G01280, AT3G49610, AT2G31670, AT1G13930, CYP706A1, WDL1, CYCT1;4, AT5G65620, DOGT1, AT1G04090, AT5G24810, AT5G15845,
AT3G04150, AT3G59190, AT1G23830, AT5G14690, AT1G28850, POLD4, AT1G42680, VDD, AT1G54590, AT5G61880, AT5G27560, AT5G13940, ZFWD1, AT1G20400, AT5G02850, AT1G30670, AT4G01533, AT5G47610, SDR2, AT4G22265, AT4G38280, AT4G29360, AT3G07200, AT5G09840, AT2G26680,
RBL, AT3G21351, AT3G53611, AT5G38050, AT2G47850, HDA18, IQD11, AT2G16340, AT2G35738, AT1G53360, AT4G01410, CKX1, EDR2, AT1G32910, AT5G46160, AT2G17630, WAK1, TPPI, SCL13, AT1G72620, AT3G04410, MPK19, HAL3A, AT2G01010, MEE44,
AT5G11550, CNI1, AT3G58200, CRR6, AT1G43680, AT3G57780, AT5G24480, NHD1, MIR396b, AT1G11440, MIR391, ALB4, AT2G04800, AT2G40480, NIK2, AT5G05320, AT1G74290, IQD12, AT3G28170, AT2G44995, CRK12, XPL1, IQD22, AT3G15780, AT1G56190,
AT3G27360, PHT3;2, AT2G21200, GRP5, OEP37, AT4G20820, AT1G79890, FEY, AT1G26100, G6PD5, 5PTase14, PMR6, DIR1, CRK32, AT1G60830, AT5G19920, AT3G57830, CCB1, AT5G20670, TOM20-1, AT1G68872, AT1G64850, LBD26, AT1G72690, CYP705A15,
AT1G03440, FSD2, AT3G53470, AT1G55207, AT3G26040, HOG1, AT5G43720, AT2G40290, VAMP713, AT3G48070, AT1G63870, AT5G15660, AT5G01595, AT1G34510, EMB3105, MIR864, EC1.4, AACT1, BIR6, AT1G60840, AT1G06790, SWI3B, AT2G21237, AT4G17740, AT1G32583,
AT5G06165, LLG1, TBL45, AT5G57570, AT5G02210, PBC2, AT1G15757, AT2G42247, AT4G14600, AT5G53770, bHLH11, AT5G18210, GulLO6, ATDUF1, AT2G35310, CFM3B, WDR55, GATA4, AT3G26770, UCH3, AT1G80780, AT1G11970, AT5G35450, AT1G03670, AT2G39490,
AT2G39300, AT5G45730, LOG6, CYP97A3, FER2, AT5G39330, AT3G22160, SKIP6, ACS4, BZS1, CYTC-1, AT5G06940, AT5G21020, AT5G02160, AT1G77200, AT1G06580, AT1G47280, ABCC14, AT5G14290, AT1G06900, MES7, UGT76D1, AT2G33720, AT2G37900, ATPMEPCRC,
AT1G53120, MBP2, AT2G24615, CYP86C4, GSTU14, EXL7, AT3G62460, BGLU7, ANK6, AT4G33890, AT5G12236, AT5G63080, AT5G63060, AT1G56120, AT1G20220, TBL33, AT2G44260, AT1G02074, AT3G47020, DET1, LAG1, AT5G44265, AT5G48575, AT2G34040, IDN2,
AT1G53080, NPC6, ARA12, SR30, LBD31, AT3G23930, AT1G10640, DRL1, AT5G67460, AT1G29770, AT5G24170, AT3G44785, AT2G24440, AT2G45135, EMB3108, AT4G39345, AT5G37410, AT3G13030, NdhU, SWP, AT1G70985, Tic20-II, BIL4, CDPK6, AT4G06599,
CYP71A26, AT2G04810, AT1G14688, TDX, AT5G48660, AT4G30825, CYP72A8, SBT1.3, AT1G50732, SGT1B, UPF3, XTH9, AT3G51280, CYP724A1, AT5G01890, AT3G48060, AT1G15230, AT2G05510, MIR844, AT5G49280, AT4G19430, CBF1, EXT-like, AT4G14301, GRF10,
AT5G07810, AT4G00530, AT3G08670, AT2G37730, TMKL1, AT1G64710, AT5G24390, AT4G31930, GGPS6, AT5G37220, AT4G01270, AT5G01570, AT3G53980, FLS2, AT3G23450, AT5G23490, AT1G67600, WIP2, AT1G23840, HMGB5, AT3G10530, GATA12, AT1G53543, AT1G32190, CRR41,
GRP4, SEN1, UCC1, EXPA11, AT2G32350, AT2G18340, AT2G22270, AT1G55830, AT2G03770, AT1G68030, AT1G66260, RIN4, MOL1, AT3G03430, AT1G62421, STN7, AT4G30170, ELP, AT5G59000, AT1G27670, HB-3, ZIP4, D6PKL2, BGLU12, AT4G16270,
ENODL19, WRKY66, AT5G22540, CLV1, AT1G64618, AT3G58930, PRL, AT2G38823, AT3G46540, NF-YC5, SAUR29, AT5G28590, AT1G64910, AT4G18250, AT5G11280, AT1G43005, AT5G01420, GSTF9, CRN, UAP56a, AT1G61740, AT2G22905, AT2G02600, AT5G26200, ITPK4,
NUDT22, AT1G21528, LUL4, AT4G12870, AT2G07213, AT1G67250, MIR157d, AT5G40830, ATSAC1B, AT3G23470, AT3G57060, PnsL4, CRK, ITN1, AT3G42148, AT4G34760, AT1G16080, AT1G50750, AT1G75295, ARP2, AT5G55060, AAP3, AT1G72852, GA20OX1, U6-1,
AT5G15008, AT1G55820, AT5G62210, AT1G76840, mMDH1, AT4G19006, AT3G27831, AT3G07580, TUF, AT4G27852, AT4G10420, AT3G26782, AT2G39240, AT5G59650, AT5G63010, AT3G07030, PHYE, AT5G62998, HSP81-2, CRK6, IDH-VI, FLA8, AT5MAT, AT2G42190, RANGAP2,
AT4G36660, RPL18, AT1G49150, GAE3, AT5G39530, AT5G19540, AT5G01881, AT2G38590, STZ, SFGH, AT3G18570, SHD, AT1G69460, AT1G44990, XPB2, AT5G02460, SPP, APC6, BGLU18, AT1G79520, CO, AT3G05760, AT2G05752, CYP71A18, BZIP34,
SERAT1;1, AT2G44130, AT5G01230, AT1G09390, MLO10, TET17, AT3G11830, AT3G30805, TCP-1, NF-YA4, AT3G26960, ATZW10, RALFL25, PMP, AT5G25415, CRH1, SNC1, AT2G38500, AT4G39840, AT2G41890, NRPD2B, AT5G45540, AT4G24060, AT3G17380, AGO5,
GPDHC1, MIR166c, IMS1, AT5G58005, PDF1.2c, FRO6, AT1G54020, AT5G21222, AT3G61310, IDD12, AT4G18670, AT1G20720, TET2, MCT1, HSP60-2, AT1G78460, AT1G20405, NSL1, KCS3, AT3G60760, AT3G57540, CSLB02, AT5G46013, AT1G11125, BZIP25,
AT1G32220, AT4G25730, ACR4, AT2G42180, CLE25, CTF7, AT5G02980, AT3G10860, AT5G08400, PRORP1, WRKY45, SBP2, AT3G58830, NAXT1, AT5G54460, AT1G64580, AT4G12890, TED7, AT2G29500, CYP71B4, AT5G19510, AT5G63700, AT2G24681, RTFL1, CSLA11,
AT3G08980, RUG1, 4CL2, AT3G17020, AT3G09000, DIR5, AT3G62320, SUC9, HISN5B, MYB12, AT5G19890, AT3G29190, AT3G27120, BRCC36A, AT3G11300, AT3G15650, AT5G41300, ABCG22, AT2G20921, AT2G42395, AT5G26330, AT2G35795, AT5G56100, AT1G34030, AT2G03821,
AT3G05410, AT3G15640, AT5G63410, AT2G04378, PSRP2, AT2G36815, AT1G72250, AT3G62360, PCR1, CRF7, AT5G38060, AT4G29590, AT3G54625, AT2G39440, ABA1, RIE1, HVA22J, ACA9, HMGB1, AT1G78040, AT2G42320, AT3G06280, GID1A, NHL22, AT3G44800,
AT2G33300, E13L3, AT4G36390, AT1G45015, AT5G26790, CLE45, AT3G21755, AT2G17210, SCL14, AT3G49645, MYB26, IRT3, AT3G48860, AT1G20150, AT5G10070, AT2G35430, AT5G39080, PDLP3, NAC011, AT1G29179, AT3G52870, AT5G53048, CYP79A2, AT1G06320, AT1G05835,
TRM24, SUA, AT3G02770, AT5G48657, AT1G15200, AT5G51360, AT3G11180, AT3G24450, AT1G25988, BIO1, AT5G63180, AT1G71290, AT3G17998, AT2G29920, GRX4, HB32, BLT, AT4G16930, PUR4, AT1G29460, MES14, SMU1, AT1G49640, AT5G58110, AT1G76670,
AT1G29720, EC1.1, ZPR2, AT3G17060, AT5G55055, XBAT32, EXL4, UBC11, NPR4, AT1G21400, hemf2, AT4G32990, AT2G07170, RALFL33, WIP4, RTFL13, AT1G68410, AT5G46190, RCAR3, CHIL, AT3G30705, AT1G76460, CNBT1, TET9, AT4G36197,
AT3G45840, AT3G13740, AT1G15175, MYB63, FD1, AT1G29180, AT5G12920, AT3G22450, AT5G59250, TYRDC, AT3G55350, AT1G06500, ATMAP65-6, AT2G35920, AT3G58940, U3B, AT2G18570, GDH1, AT1G66820, AT2G47844, MKK8, ATMAK3, PUM12, AT1G69480, AT3G05950,
ATSAC1, AT3G61400, ChiC, AT1G10770, AT3G50720, AT1G05040, CYP82C4, PHT1;8, AT1G71280, Tic32-IVa, AT4G28440, PSP, HIPP27, AT2G27580, AT4G30390, AT5G13720, TCL1, AT2G33051, AT3G07185, CSLG2, AT4G35720, AT3G10190, AT3G01400, PSAO, AT2G25270,
ATU2AF35A, PRA1.A3, AT1G15160, AT2G32360, AT4G28010, AT-HSFA5, ELO3, REF4, GLYI8, MYB16, CLE7, AT1G68420, AT4G32910, AT5G41140, AT5G49555, AT1G69470, AT3G25130, AT3G62580, CYP705A6, AT3G61320, AT5G37460, AT3G57250, Cpn60beta3, AT5G63040, RLP24,
IQD16, AT2G06025, AT2G38600, AT4G03827, AT5G65687, VPS54, CYP71B10, AT3G11395, AT5G06210, AT3G46490, AT4G38405, AT1G29951, AT1G75960, SPDS1, AT4G24950, AT5G60805, NAP57, MIR400, SRF3, AT1G29740, AT5G23410, KNATM, AT5G17670, AT3G52170, AT5G47570,
AT2G41945, AT2G22426, CFM3A, MAN7, AT3G46585, HEME1, AT2G35750, LEW1, AMT1;2, MTHFR1, COL1, AT2G41480, AT1G15350, TBL27, AT2G32820, BBM, AT2G37810, AT1G64450, AT3G06220, U1A, ALDH10A8, AT2G23680, AT4G27870, AT5G36925, MIR166f,
AT3G15570, GLR3.6, BGLU28, AT3G25240, RPL34, GATA6, AT2G38510, RAB8C, IAA8, AT2G22230, PM-ANT, AT5G45200, ATP3, AT4G08267, AT5G56850, AT1G11270, AGP17, AT5G09830, AT5G12970, DI19, AT1G79620, AT5G22430, AT3G44830, AT4G02250, AT4G37090,
AT1G65030, AT3G17365, AT2G23950, AT1G18680, AT3G58700, AT1G13160, AT4G36195, BRX-LIKE3, AT5G24190, AT4G21260, RAB18, AT1G02070, ABF3, AT3G52530, AT5G29044, RECQI1, HCA2, AT3G58420, AT5G52950, PRA1.C, FUS9, AT3G09032, PRX52, AT2G40590, AT3G04970,
MSRB4, AT1G79529, AT3G50010, SOFL1, AT2G20760, PAP17, AT-HF, AT1G21560, AT3G26235, AT4G18680, AT5G18790, AT3G57420, CP29, AT5G40910, TPS10, AT4G28820, AT2G40640, AT3G58960, AT2G14060, RAD52-2, AT2G27480, EXPA2, LAP1, AT4G15930, AT3G21475,
AT1G25420, LrgB, AT5G03350, AT5G60820, GSTU20, SNRK2.5, AT3G04660, AtSPO22, CIP7, IPK2a, AT1G53450, CaS, MES4, AT2G43990, AT1G20580, scpl41, AT3G28750, AT1G44941, BCA5, AT4G35150, PIN7, AT3G58690, AT5G03620, AT1G19960, AT3G54760,
AT4G01915, DEP, XRCC3, AT1G03340, AT1G52780, NOA1, AT1G21670, AT3G21320, 3BETAHSD/D1, AT3G21290, BRL1, AT1G63140, CYP71B17, DPE2, AT5G59990, AT3G25490, AT3G61755, AT3G42150, AT4G36370, AT1G05910, AT1G78890, MIR172a, DBE1, AT3G46610, AT1G78820,
AT5G24735, CSLE1, AT4G23493, PDIL5-4, AT1G80040, AT1G79540, AT1G79075, emb1692, AT3G22470, AT1G26640, BGAL3, AT1G73580, AT3G10180, GATA11, AT1G53785, AT5G53895, PHT3;3, AT3G18360, AT5G14520, TOM40, APD1, EIF3E, AT2G40240, AT3G28958, AT1G29850,
HRD, RALFL21, AT1G59970, AT1G15260, AT3G24518, AT5G49760, AT4G14342, KAC1, ENODL3, AT3G06125, AT5G35050, AT1G74250, AT2G18910, AT5G49990, BAG4, AT1G12050, HVA22C, NAC024, CYP86C1, DI21, IRX12, Fes1C, AT1G16320, AT4G16140, ABCI13,
AT5G19810, AT4G39795, FLA10, AT5G24490, AT1G68040, RIC4, AT5G07340, AT4G15820, AT2G18770, AT5G60400, AT3G08780, AT3G15670, AT3G58520, AT1G29950, AT3G45050, AT4G20362, SAR3, AT5G04060, AT2G22821, CPK25, AT2G15240, AT5G13890, AT5G15254, AT4G28460, AT2G27775,
AT1G60095, XBAT35, ABCG3, AT5G20170, AT2G24680, WAG2, AT5G57655, AT4G31985, ALDH3F1, AT5G45060, AT1G24160, AT3G07820, AT5G67150, AT2G47100, PP2-B5, AT5G55830, AT1G65500, KAT1, AT3G06340, AT5G12350, AHBP-1B, AT1G52930, U6acat, AT5G01710, BAM2,
AT2G30760, PRA1.B4, LTP12, FED A, AT2G23945, AT1G09750, AT1G05090, AT4G14226, AT4G36270, VAMP727, AT3G20790, AT3G19470, AT1G73600, AT1G53710, AT2G15029, AT1G78760, AT1G45207, TIF3C2, APA1, AT1G15480, AT1G06340, RLP21, AT5G03700, AT1G48390, AT4G14190,
AT3G28630, SVL3, AT5G57250, HKT1, AT4G36210, AT5G36960, AT5G02920, AT4G03165, AT5G53320, AT2G33360, AT2G02660, AT3G19990, EPR1, AT2G33900, OTP70, AGL81, BAG3, AT4G01535, RK2, AT5G19850, AT5G63340, AT1G20740, TOPP1, HTA12, AT4G26770,
AT3G54080, CAX11, MIR395d, HDA7, KCS12, AT2G02690, AT1G50570, AT1G27290, AT1G02060, AT5G61228, ADK1, ENODL14, AT1G07080, AT1G54790, OFP1, AT4G15940, APG1, MIR169c, AT5G61495, AT4G13600, G-TMT, AT3G54910, AT1G15370, AT2G35760, AT1G47670,
AT1G26220, AT5G43730, CYP707A2, AT2G35744, AT1G50110, EIN3, GPCR, AT2G11852, AT2G15220, AT1G76190, SCPL27, AT1G31620, AT3G56460, MTPB1, AT4G15020, AT1G67700, AT3G11620, WAK4, AT5G49000, AT1G12020, AT1G70100, ALD1, AT1G27900, XW6, AT4G11450,
AT1G31370, AT1G63100, AARE, SNC4, CYP72A7, SMB, AT2G35945, AT1G53345, AT1G15760, AT1G30795, AT1G15170, CRK40, AT3G05080, GA3OX2, U49.1, AT3G02100, AT1G53760, AT1G29952, AT2G24310, CYTC6A, AT1G29490, AT4G22760, AT3G43500, FAB1, APS2,
AT5G09390, AT1G05430, AT4G09430, NAC023, AT2G38070, AT1G68360, VPS45, AT1G33475, CHR23, ROPGEF11, AT3G03060, AT1G61353, ABI2, AT1G07380, SUS4, AT4G04404, RPA2, ARI12, AT1G26190, AT5G41400, AT5G24313, AT4G19890, GLDH, AT5G48500, AT4G01400,
AT2G38970, AT3G61270, AT1G78995, AT2G37820, HEB1, AT5G01712, RABA1i, RTFL3, AT5G50050, PDF2.5, AT2G41080, CYP71A21, SBH2, AT3G25233, AT3G13686, AT2G01023, ABCC13, AT2G17705, CSLC5, AT4G23515, AT1G48220, AT4G38410, AT1G10100, MYC2, ADS4,
XTH6, AT2G18245, AT5G17760, AT5G13900, AT4G12990, AT3G11510, AT5G06190, AT3G05746, AT5G24820, ABI4, AT5G66490, ACA8, AT3G19000, AT4G16550, AT2G15280, AT5G13917, AT1G64620, AT4G00590, SERAT2;1, AT4G29020, GRP9, AT1G03910, TGG3, IMK2, AT1G20170,
AT3G61750, BGAL9, AT5G12310, HLS1, MAPR3, AT5G23989, AT1G66345, AT1G31760, AT1G62920, AT3G61260, PAR2, AT3G43829, ETP1, AT3G45935, MYB13, AT3G25290, AT2G42388, AT3G20270, AHA10, AT1G49650, AT2G26865, DER2.1, AT2G25360, AIR9, CHX23,
CMT2, AT3G07230, AT4G00500, MEE53, ZKT, AT1G28680, AT5G07160, SMT1, AT1G72490, AT1G02770, AT3G09863, GLYR1, ARC6, AT2G48075, AT5G45775, AT5G40720, AT2G21560, AT2G02890, AT3G62097, PS1, EXPB3, AT1G06590, NRPB10, XTH31, AT3G29195,
AT4G29240, AT1G71760, AT5G14680, AT4G38401, AT1G22970, AT4G32430, AT2G21260, AT3G51470, LAP5, AT1G80500, AT3G27930, TL29, GER1, RTFL12, NAP1;4, AT1G21090, AT3G58020, AT2G45850, AT3G09035, AT2G42885, AT5G63065, CYP707A3, PAB7, AT5G10525, AT3G01202,
FRS8, MYB31, GRH1, FER, AT2G38995, AT5G14090, RIK, AP3, AT4G13540, LPA66, AT4G05160, TNO1, AT4G28360, ABCB20, AT1G31790, AT5G53070, AT3G20340, AT4G02420, AT5G39800, CYP59, AT5G57747, AT5G03890, DRH1, AT1G28040, AT1G80130,
PAR1, AT1G61860, AT5G42570, LAP3, AT4G07786, AT4G17960, AT1G15290, AT4G31260, GILT, AT5G07670, AT1G66250, LACS2, AT4G20930, AT3G17370, AT3G18240, AT1G12211, AT3G09200, MYB65, AT1G09800, AT5G64850, AT3G07350, AT4G37550, AT1G30473, AT5G40190, FLA13,
AT4G28706, ORC5, AT3G19200, AT5G37478, PAB4, AT4G11310, AT1G25570, AT1G01725, AT3G10080, SK3, AT1G11470, AT5G43725, AT4G28380, TIP1, AT1G19690, AT5G55056, AT3G18930, BBX17, EMB3113, AT1G54200, AT2G05500, AT2G33890, AT3G45040, ATSRL1, AT1G15490,
GGPS3, AT5G54130, AT3G22430, AT5G21100, CYP705A20, AT2G33850, AT5G33393, ILP1, FAD2, AT4G00280, EXT13, AT2G35360, HSFB4, AT2G41840, INO, IAA34, ATSUV3, CYP81D7, AT1G78860, AT3G05900, GPDHp, AT4G26485, CYP78A5, AT1G11960, UGT71D1,
AT3G01260, LATE, AT1G10990, AT5G22210, AT3G13950, AT3G54000, AT5G59105, HAF2, AT5G08720, AT4G32580, AT1G02460, AT2G35120, CYP71B24, AT5G40030, RPP13, TKL, AT3G18773, AT5G63085, AT4G19480, GAE1, AT3G59310, RPS10, AT3G16200, WOX11, AT1G53410,
RAS1, AT5G08440, AT1G21550, SAC3C, AT5G26670, AT5G60240, La2, CIPK26, AT5G01015, AT4G08910, AT3G18700, ZF1, AT1G04778, AT1G79740, ALDH7B4, AT4G21820, AT3G11990, RIP2, AT2G39110, AT4G14090, AT4G12380, AT4G05090, AT1G80320, AT2G14635, LHCB2.3,
AT3G25120, AT1G48360, AT4G12280, AT5G10130, AT5G49015, AT1G23000, AT1G26350, GATL3, AT4G08240, ABCC5, AT5G16300, AT2G46250, RALFL32, At1g78690p, AT5G25102, BBX9, CHR34, PIRL5, AT1G30925, AT4G32605, VHA-C3, AT2G30740, AT3G55160, UGT78D1, RLP13,
AT1G20730, AT3G52535, BZIP60, RLP40, AT4G15150, AT4G33770, AT3G59330, AT1G29465, AT2G41835, AT2G35380, AT1G27990, AT2G01220, FEI2, MIPS3, AT3G51075, PHT1;5, MEE39, AT5G64680, WRKY71, AT4G10940, AT5G64170, ELP1, RPS2, AT5G03310, AT4G19090,
AT5G43310, AT3G59415, AT4G14480, AT3G18362, AT1G71695, AT5G45720, AT1G60910, AT3G21530, AT1G04680, CCT1, RR14, AT2G36261, PSBP-1, GASA6, AT1G77910, AT4G06701, AT3G51870, CLV3, AT2G36810, ATLP-1, AT3G46050, UCH2, AT1G03520, AT3G53860, emb2204,
AT3G57785, BAM1, AT4G24760, AT1G54500, NYC1, AT5G54760, AT1G74458, AT3G52130, AT3G49230, AT2G46375, AT5G46770, AT4G28450, AO1, AT5G02435, EMB3135, AT5G42092, EDA12, AT1G15125, GAUT2, AT4G36190, CIP4, AT2G31820, AT3G49270, AT5G39250, AT1G68500,
AT3G13190, VPS26B, CSLD4, AT3G23620, AT3G05741, LCB1, AT1G19930, YSL6, AT1G22885, AT1G01250, MEE5, BCAT-2, AT3G52490, AT3G53190, AT5G19095, AT5G55010, AT4G11550, AT5G48420, CRK5, RBR1, AT1G29010, SAH7, AT5G23970, DL1C, AT3G26630,
AT1G31380, AT3G10200, AT5G53540, AT1G19485, SRF8, CPK6, TBL31, AT4G32590, RTFL7, AT5G64460, PEL3, AT5G10770, AT5G04920, MLP168, AT3G25510, AT2G35747, AT1G11900, GSTF12, APY1, AT4G31100, AT3G49930, AT1G07330, MED19A, AT2G04650, PAM68,
AT4G21650, TES, MEB1, PME3, AT1G14686, AT1G08950, AT2G46490, AT1G52855, HSF1, AT1G33811, ALDH2B7, SGB1, AT5G43020, AT3G60910, AT5G66780, CTF2B, ARO2, PWD, AT4G29560, AT3G58877, ZIP6, NAC001, AT4G03200, AT5G05050, AT3G03730,
AT1G63950, AGP31, AT4G14730, UGT76C1, AT5G62030, ATSYTF, MIR169b, AT3G28880, SWAP70, MBD1, AT4G18570, AT5G20181, CAF1a, AT2G01210, ATCHX13, URED, LOJ, AT1G62680, AT4G19470, AT3G03826, AT3G61947, AT4G29600, AT1G74910, AT1G27700, AT3G27680,
AT2G19300, AT5G54148, FIB2, AT1G56310, AT1G04720, AT4G18490, PYL3, LpxB, RPE, DOT5, AT4G00580, cpHsc70-1, AT3G60510, AT3G62930, AT4G22754, AT1G65900, AT1G11730, AT5G53486, AT4G32960, FTSH12, AT1G33340, ATU2AF65A, AT5G17130, AT1G15120, AT2G43720,
AT2G33680, AT5G40070, CYP71A15, AT1G64510, ASG8, AT1G23980, AT2G12945, AT3G26070, AT3G14170, AT1G27921, AT1G31410, AT5G58790, AT1G16022, MAN2, AT5G53880, IPT6, AT5G19440, AT1G67360, WIT2, AT3G50337, NF-YA10, LSH4, AT2G13273, DSPTP1, AT1G22510,
AT4G16960, AT1G71828, MYB34, APX2, NPGR1, AT4G08250, AT1G20180, ADS1, AT4G08790, AT4G19880, EXLA2, AT1G06610, AT5G49448, BIM3, AT2G18400, AT3G48510, AT5G12000, AT4G12270, ATB' BETA, NAC017, ddf2, ATM, AT4G01703, AT5G26190, AT1G21520,
CRT1, AT5G58610, AT1G19390, AT2G02910, FEZ, CYP77B1, AT3G45760, AT3G44630, PLP8, SCPL51, AT5G54067, LECRKA4.3, ATI1, AT5G15320, CYP702A6, SHH1, AT3G05905, RR12, AT4G20430, AT4G38825, AT1G73650, LCR49, AT2G02720, LHT7, ENP,
AT1G53233, EMB3136, LOG5, AT5G50410, AT4G38200, AT3G50373, AT4G22280, AT1G67856, emb2076, TIM17-1, AT3G51670, AT3G59260, DUR3, AT3G27240, CCT, SMO2-2, AT5G19960, LUT2, AT5G49945, AT5G54850, LPA1, AT4G33780, AT3G20690, AT5G55330, TLL1,
AT4G03170, AT3G44400, AT2G35742, SAD2, AT5G44300, MIR781a, THA1, AT3G54400, ACR10, AGP11, RLP3, AT4G28340, AT1G69350, NF-YA8, AT4G34310, AT1G28860, AT4G01930, AT4G35240, AT1G26530, AT1G18090, AT2G24683, VTC4, AT1G56150, AT2G42220, AT5G44920,
CYP705A30, AT1G30280, AT5G55150, AT4G35660, AT5G26990, PDIL1-5, AT4G27900, AT3G04490, AT4G32270, KNU, AT3G19500, MYB30, AT3G61950, HMGB2, AT3G45730, AT1G11915, ERF104, AT4G28370, AGL15, MENG, AT3G60960, AT3G07640, CAM6, ISA1, AT2G30000,
AT1G15250, AT4G09965, MOT2, AT5G59460, BBX14, AT2G26920, ZFP8, PPT1, GRF13, AT3G50210, AT1G16100, AT2G05400, UBP5, FUT9, RPS5, AT3G44790, PTB1, AT2G34580, AT1G38950, AT3G59320, PLA2-GAMMA, SESA2, AT5G15520, AT5G46450, AT5G19221,
IAA15, AT1G77600, AT5G12280, MEE26, AT2G01755, AT2G37190, GAMMA-ADAPTIN 1, NAKR3, RIP3, HRS1, AT1G48160, AT5G43710, AT2G46420, AT5G66390, AT5G06790, AT4G19860, AT1G07820, AT1G66070, GBSS1, RALFL27, AT5G62800, AT3G20898, AT4G36520, AT1G79030, ARV1,
AT2G01440, AT3G55490, AT2G22795, AT3G58110, AT5G60980, AT2G44798, AT5G09570, AT3G56880, AT5G05480, AT1G71850, HMG, AT2G38646, ROC7, AT4G33865, Hop1, AT3G46340, AT3G10195, AT1G68935, CYSC1, BFN1, AT5G24200, AT4G11213, NRPB9B, AT4G11216, GHR1,
CLE22, AT5G44090, NUDT17, AT3G29330, AT5G06550, AT3G26085, NPL41, AT2G25130, PUB29, ANNAT4, XXT3
